Organism: Caenorhabditis elegans
Source: Alliance of Genome Resources disease annotations
Evidence codes: IEA electronic annotation

Associated genes (1):
- W04C9.2 (MICOS complex subunit MIC13): implicated via orthology, IEA based on MICOS13 (Hsa)

Disease: combined oxidative phosphorylation deficiency 37
A combined oxidative phosphorylation deficiency characterized by hypotonia, failure to thrive, liver disfunction, and neurodegeneration that has material basis in homozygous or compound heterozygous mutation in MICOS13 on chromosome 19p13.3.
Identifier: DOID:0111499
Synonyms: COXPD37; MICOS13-RELATED CONDITION; MITOCHONDRIAL HEPATO-ENCEPHALOPATHY
Parent terms: is a autosomal recessive disease; is a combined oxidative phosphorylation deficiency
